GO0035035 histone acetyltransferase binding
Mus musculus, miEAA, miRWalk GO mature

microRNAs (18):
- mmu-let-7b-5p
- mmu-miR-140-5p
- mmu-miR-181a-5p
- mmu-miR-19b-3p
- mmu-miR-1a-3p
- mmu-miR-20a-5p
- mmu-miR-223-3p
- mmu-miR-24-3p
- mmu-miR-26a-5p
- mmu-miR-301b-3p
- mmu-miR-30e-5p
- mmu-miR-340-5p
- mmu-miR-34a-5p
- mmu-miR-362-5p
- mmu-miR-425-5p
- mmu-miR-7578
- mmu-miR-9-5p
- mmu-miR-93-5p
